Relations of Homo sapiens FAM174A in curated interaction databases, through Pathway Commons

FAM174A interacts with AASS (BioGRID) [PMID 33961781]; ABHD17B (IntAct/BioGRID) [PMID 28514442, 33961781]; ACSF2 (BioGRID) [PMID 33961781]; ACSF3 (BioGRID) [PMID 33961781]; ACSL1 (BioGRID) [PMID 33961781]; AFG2A (BioGRID) [PMID 33961781]; AFG2B (BioGRID) [PMID 33961781]; ALDH3B1 (BioGRID) [PMID 33961781]; ANKRD46 (IntAct/BioGRID) [PMID 32296183]; ARF5 (BioGRID) [PMID 33961781]; ASPHD2 (BioGRID) [PMID 33961781]; ATP12A (IntAct/BioGRID) [PMID 28514442, 33961781]; ATP1A3 (BioGRID) [PMID 33961781]; ATP2A3 (BioGRID) [PMID 33961781]; ATP2B1 (BioGRID) [PMID 33961781]; ATP2B2 (IntAct/BioGRID) [PMID 28514442, 33961781]; ATP2B3 (BioGRID) [PMID 33961781]; ATP2B4 (IntAct/BioGRID) [PMID 28514442, 33961781]; ATP2C1 (BioGRID) [PMID 33961781]; ATR (BioGRID) [PMID 33961781]; ATXN10 (BioGRID) [PMID 33961781]; B3GAT3 (BioGRID) [PMID 33961781]; BCKDK (BioGRID) [PMID 33961781]; BET1 (IntAct/BioGRID) [PMID 32296183]; BLTP3B (IntAct/BioGRID) [PMID 28514442, 33961781].
FAM174A interacts with BNIP1 (IntAct/BioGRID) [PMID 32296183]; C14orf180 (IntAct/BioGRID) [PMID 32296183]; C17orf75 (BioGRID) [PMID 33961781]; C4orf3 (IntAct/BioGRID) [PMID 32296183]; CAND2 (IntAct/BioGRID) [PMID 28514442]; CBR4 (BioGRID) [PMID 33961781]; CCDC167 (IntAct/BioGRID) [PMID 32296183]; CCDC47 (BioGRID) [PMID 33961781]; CCZ1 (BioGRID) [PMID 33961781]; CCZ1B (BioGRID) [PMID 33961781]; CDC42EP1 (BioGRID) [PMID 33961781]; CDC45 (BioGRID) [PMID 33961781]; CDK5RAP1 (BioGRID) [PMID 33961781]; CHD1L (BioGRID) [PMID 33961781]; CINP (BioGRID) [PMID 33961781]; CMTM7 (IntAct/BioGRID) [PMID 32296183]; CNP (BioGRID) [PMID 33961781]; COQ5 (IntAct/BioGRID) [PMID 28514442, 33961781]; CPS1 (BioGRID) [PMID 33961781]; CREB3 (IntAct) [PMID 31515488]; CTPS2 (BioGRID) [PMID 33961781]; CTU2 (IntAct/BioGRID) [PMID 28514442, 33961781]; DDX19B (BioGRID) [PMID 33961781]; DEFB127 (IntAct/BioGRID) [PMID 32296183]; DENND11 (BioGRID) [PMID 33961781].
FAM174A interacts with DNAJB14 (BioGRID) [PMID 33961781]; DNAJC11 (IntAct/BioGRID) [PMID 28514442, 33961781]; DYM (BioGRID) [PMID 33961781]; ECHDC1 (BioGRID) [PMID 33961781]; EHD1 (BioGRID) [PMID 33961781]; EHD4 (BioGRID) [PMID 33961781]; EIF2B2 (BioGRID) [PMID 33961781]; EIF2B4 (BioGRID) [PMID 33961781]; EIF2B5 (BioGRID) [PMID 33961781]; ELMO3 (BioGRID) [PMID 33961781]; ERG28 (IntAct/BioGRID) [PMID 32296183]; EXOC6 (BioGRID) [PMID 33961781]; FAM118B (IntAct/BioGRID) [PMID 28514442, 33961781]; FAM20B (BioGRID) [PMID 33961781]; FAM91A1 (BioGRID) [PMID 33961781]; FANCD2 (BioGRID) [PMID 33961781]; FANCI (BioGRID) [PMID 33961781]; FASTKD1 (IntAct/BioGRID) [PMID 28514442, 33961781]; FBXL12 (BioGRID) [PMID 33961781]; FKBP8 (IntAct/BioGRID) [PMID 32296183]; FUT8 (BioGRID) [PMID 33961781]; GAK (IntAct/BioGRID) [PMID 28514442, 33961781]; GALNT1 (BioGRID) [PMID 33961781]; GATB (BioGRID) [PMID 33961781]; GBF1 (BioGRID) [PMID 33961781].
FAM174A interacts with GDAP1 (BioGRID) [PMID 33961781]; GFPT2 (BioGRID) [PMID 33961781]; GIMAP1 (IntAct/BioGRID) [PMID 32296183]; GIMAP5 (IntAct/BioGRID) [PMID 32296183]; GNL3L (IntAct/BioGRID) [PMID 28514442]; GOPC (IntAct/BioGRID) [PMID 28514442, 33961781]; GOSR2 (IntAct/BioGRID) [PMID 32296183]; GPD1L (IntAct/BioGRID) [PMID 28514442, 33961781]; GPN3 (BioGRID) [PMID 33961781]; GSDME (BioGRID) [PMID 33961781]; GUF1 (IntAct/BioGRID) [PMID 28514442, 33961781]; HARS2 (IntAct/BioGRID) [PMID 28514442, 33961781]; HDHD5 (BioGRID) [PMID 33961781]; HEATR1 (BioGRID) [PMID 33961781]; HEATR3 (BioGRID) [PMID 33961781]; HEATR6 (BioGRID) [PMID 33961781]; HLTF (BioGRID) [PMID 33961781]; HMOX1 (IntAct/BioGRID) [PMID 32296183]; HSPA12A (IntAct/BioGRID) [PMID 28514442, 33961781]; HSPA12B (BioGRID) [PMID 33961781]; INTS1 (BioGRID) [PMID 33961781]; INTS2 (IntAct/BioGRID) [PMID 28514442, 33961781]; IPO4 (BioGRID) [PMID 33961781]; IPO7 (BioGRID) [PMID 33961781]; IPO8 (BioGRID) [PMID 33961781].
FAM174A interacts with IRAK1 (BioGRID) [PMID 33961781]; JAK1 (BioGRID) [PMID 33961781]; KDELR2 (BioGRID) [PMID 33961781]; L2HGDH (BioGRID) [PMID 33961781]; LCK (BioGRID) [PMID 16274251]; LCLAT1 (BioGRID) [PMID 33961781]; LTN1 (IntAct/BioGRID) [PMID 28514442, 33961781]; MAD2L2 (IntAct/BioGRID) [PMID 28514442, 33961781]; MADD (BioGRID) [PMID 33961781]; MAP1S (IntAct/BioGRID) [PMID 28514442, 33961781]; METTL13 (BioGRID) [PMID 33961781]; METTL9 (BioGRID) [PMID 33961781]; MROH1 (BioGRID) [PMID 33961781]; MSH6 (BioGRID) [PMID 33961781]; MTOR (BioGRID) [PMID 33961781]; MTPAP (BioGRID) [PMID 33961781]; MTX2 (BioGRID) [PMID 33961781]; MYO19 (BioGRID) [PMID 33961781]; NCALD (BioGRID) [PMID 33961781]; NCAPG2 (BioGRID) [PMID 33961781]; NCAPH2 (IntAct/BioGRID) [PMID 28514442, 33961781]; NDUFB5 (IntAct/BioGRID) [PMID 28514442]; NF1 (IntAct/BioGRID) [PMID 28514442, 33961781]; NOCT (IntAct/BioGRID) [PMID 28514442, 33961781]; NPTN (BioGRID) [PMID 33961781].
FAM174A interacts with OAF (BioGRID) [PMID 33961781]; OPA1 (IntAct/BioGRID) [PMID 28514442, 33961781]; OTUB1 (BioGRID) [PMID 33961781]; PARP14 (BioGRID) [PMID 33961781]; PC (BioGRID) [PMID 33961781]; PDCD10 (IntAct/BioGRID) [PMID 28514442, 33961781]; PDXDC1 (IntAct/BioGRID) [PMID 28514442, 33961781]; PEX1 (IntAct/BioGRID) [PMID 28514442, 33961781]; PEX19 (IntAct/BioGRID) [PMID 26186194, 28514442, 33961781]; PEX6 (BioGRID) [PMID 33961781]; PGM3 (BioGRID) [PMID 33961781]; PI4KA (IntAct/BioGRID) [PMID 28514442, 33961781]; PLAA (BioGRID) [PMID 33961781]; PLLP (IntAct/BioGRID) [PMID 32296183]; PLPP6 (IntAct/BioGRID) [PMID 32296183]; PPTC7 (IntAct/BioGRID) [PMID 28514442, 33961781]; PRAME (BioGRID) [PMID 33961781]; PRPS1 (BioGRID) [PMID 33961781]; PRPSAP1 (BioGRID) [PMID 33961781]; RAB13 (BioGRID) [PMID 33961781]; RAB18 (BioGRID) [PMID 33961781]; RAD51C (IntAct/BioGRID) [PMID 28514442, 33961781]; RAF1 (BioGRID) [PMID 33961781]; RLIM (BioGRID) [PMID 33961781]; RNF213 (BioGRID) [PMID 33961781].
FAM174A interacts with RPS6KA4 (BioGRID) [PMID 33961781]; RPS6KA5 (BioGRID) [PMID 33961781]; RTP2 (IntAct/BioGRID) [PMID 32296183]; SAAL1 (BioGRID) [PMID 33961781]; SAMHD1 (BioGRID) [PMID 33961781]; SEC22A (IntAct/BioGRID) [PMID 32296183]; SEC22B (IntAct/BioGRID) [PMID 32296183]; SERP1 (IntAct/BioGRID) [PMID 32296183]; SFXN3 (BioGRID) [PMID 33961781]; SKIC2 (BioGRID) [PMID 33961781]; SLC25A29 (BioGRID) [PMID 33961781]; SLC25A40 (BioGRID) [PMID 33961781]; SLC30A2 (IntAct/BioGRID) [PMID 32296183]; SLC39A11 (IntAct/BioGRID) [PMID 28514442, 33961781]; SLC39A7 (BioGRID) [PMID 33961781]; SLFN5 (BioGRID) [PMID 33961781]; SMC1A (BioGRID) [PMID 33961781]; SMC2 (BioGRID) [PMID 33961781]; SMCO4 (IntAct/BioGRID) [PMID 32296183]; SMIM1 (IntAct/BioGRID) [PMID 32296183]; SPAG9 (IntAct/BioGRID) [PMID 28514442, 33961781]; SPG7 (IntAct/BioGRID) [PMID 28514442, 33961781]; STK17B (BioGRID) [PMID 33961781]; STK26 (IntAct/BioGRID) [PMID 28514442, 33961781]; STX7 (IntAct/BioGRID) [PMID 32296183].
FAM174A interacts with STX8 (IntAct/BioGRID) [PMID 32296183]; STXBP2 (BioGRID) [PMID 33961781]; TAMM41 (IntAct/BioGRID) [PMID 28514442, 33961781]; TBC1D23 (BioGRID) [PMID 33961781]; TBC1D8 (BioGRID) [PMID 33961781]; TBRG4 (BioGRID) [PMID 33961781]; TCP11L1 (BioGRID) [PMID 33961781]; TELO2 (BioGRID) [PMID 33961781]; THADA (BioGRID) [PMID 33961781]; TM9SF4 (BioGRID) [PMID 33961781]; TMEM11 (IntAct/BioGRID) [PMID 32296183]; TMEM168 (IntAct/BioGRID) [PMID 28514442, 33961781]; TMEM203 (IntAct/BioGRID) [PMID 32296183]; TMEM222 (IntAct/BioGRID) [PMID 32296183]; TMEM239 (IntAct/BioGRID) [PMID 32296183]; TMEM243 (IntAct/BioGRID) [PMID 32296183]; TMEM42 (IntAct/BioGRID) [PMID 32296183]; TMEM65 (IntAct/BioGRID) [PMID 32296183]; TMLHE (BioGRID) [PMID 33961781]; TNFAIP2 (BioGRID) [PMID 33961781]; TNPO1 (BioGRID) [PMID 33961781]; TNPO2 (IntAct/BioGRID) [PMID 28514442, 33961781]; TNPO3 (BioGRID) [PMID 33961781]; TOR1AIP2 (BioGRID) [PMID 33961781]; TRAPPC5 (IntAct/BioGRID) [PMID 28514442].
FAM174A interacts with TREX1 (IntAct/BioGRID) [PMID 32296183]; TRMT2A (BioGRID) [PMID 33961781]; TTK (IntAct/BioGRID) [PMID 28514442, 33961781]; TUBA1A (BioGRID) [PMID 33961781]; TUBA1C (BioGRID) [PMID 33961781]; TUBB (BioGRID) [PMID 33961781]; TUBB2A (BioGRID) [PMID 33961781]; TUBB3 (IntAct/BioGRID) [PMID 28514442, 33961781]; TUBB4A (BioGRID) [PMID 33961781]; TUBB8 (IntAct/BioGRID) [PMID 28514442, 33961781]; TUBGCP5 (BioGRID) [PMID 33961781]; UCKL1 (BioGRID) [PMID 33961781]; UGDH (IntAct/BioGRID) [PMID 28514442, 33961781]; UMPS (BioGRID) [PMID 33961781]; VAMP3 (IntAct/BioGRID) [PMID 32296183]; VAPB (IntAct/BioGRID) [PMID 32296183]; VMP1 (BioGRID) [PMID 33961781]; VPS51 (BioGRID) [PMID 33961781]; VWA8 (BioGRID) [PMID 33961781]; ZNG1A (IntAct/BioGRID) [PMID 28514442, 33961781]; ZNG1B (BioGRID) [PMID 33961781]; ZNG1C (BioGRID) [PMID 33961781].